# geroderma osteodysplasticum

Organism: Mus musculus
Source: Alliance of Genome Resources disease annotations
Evidence codes: IEA electronic annotation

A syndrome characterized by lax and wrinkled skin, progeroid features, hip dislocation, joint laxity, severe short stature/dwarfism, severe osteoporosis, vertebral abnormalities and spontaneous fractures, and developmental delay and mild intellectual deficit that has material basis in homozygous or compound heterozygous mutation in GORAB on 1q24.2.

Associated genes (1):
- Gorab (golgin, RAB6-interacting): implicated via orthology, IEA based on GORAB (Hsa)

Identifier: DOID:0111266
Synonyms: geroderma osteodysplastica; geroderma osteodysplastica hereditaria; gerodermia osteodysplastica; GO; GORAB-RELATED CONDITION; Walt Disney dwarfism
Parent terms: is a autosomal recessive disease; is a bone disease; is a syndrome; is a Genetic Skin Diseases; is a Dwarfism
